# clofazimine

Organism: Homo sapiens
Source: DSigDB
Evidence: approved drug, PubChem bioassay activity

Targets (31):
- ABCB1 (ATP binding cassette subfamily B member 1)
- ALPI (alkaline phosphatase, intestinal)
- APAF1 (apoptotic peptidase activating factor 1)
- APLNR (apelin receptor)
- BCL2L1 (BCL2 like 1)
- CACNA1H (calcium voltage-gated channel subunit alpha1 H)
- CBX1 (chromobox 1): Potency 4.4668 uM
- CFTR (CF transmembrane conductance regulator)
- CTBP1 (C-terminal binding protein 1): Potency 3.3814 uM
- CXCR6 (C-X-C motif chemokine receptor 6)
- CYP2D6 (cytochrome P450 family 2 subfamily D member 6 (gene/pseudogene)): Potency 2.5119 uM
- EYA2 (EYA transcriptional coactivator and phosphatase 2): Potency 1.9015 uM
- GNAI1 (G protein subunit alpha i1)
- HSP90AA1 (heat shock protein 90 alpha family class A member 1)
- ITGA4 (integrin subunit alpha 4)
- KCNQ1 (potassium voltage-gated channel subfamily Q member 1)
- LYPLA1 (lysophospholipase 1)
- MAP3K3 (mitogen-activated protein kinase kinase kinase 3)
- MAPT (microtubule associated protein tau)
- MCL1 (MCL1 apoptosis regulator, BCL2 family member)
- MDM2 (MDM2 proto-oncogene)
- MDM4 (MDM4 regulator of p53)
- MITF (melanocyte inducing transcription factor)
- NLRP3 (NLR family pyrin domain containing 3)
- PADI4 (peptidyl arginine deiminase 4)
- PPME1 (protein phosphatase methylesterase 1)
- PREPL (prolyl endopeptidase like)
- RGS12 (regulator of G protein signaling 12)
- TDP1 (tyrosyl-DNA phosphodiesterase 1): Potency 12.9953 uM; Potency 16.3601 uM
- TNFRSF10B (TNF receptor superfamily member 10b)
- YWHAG (tyrosine 3-monooxygenase/tryptophan 5-monooxygenase activation protein gamma)
